# CBX2 (chromobox 2)

Organism: Homo sapiens
Source: ChEA3, Enrichr query co-occurrence library
Content: the 300 genes that most often appear with the factor in gene lists submitted for enrichment analysis

Co-occurring genes (298):
AURKB, LRIG1, BIRC5, RRM2, NCOA3, TOP2A, CDT1, UHRF1, MCM7, CDCA7, CENPF, MCM10, PXDN, UBE2C, PLK1, CDCA5, CDC20, MYBL2, EXO1, CCNA2, DTL, FOXM1, MKI67, KIF2C, CDC25A,
LMNB1, BHLHE40, FANCA, E2F2, KIF23, EZH2, ASF1B, PIMREG, TPX2, TK1, CCNB1, ASPM, CCNB2, BUB1, BUB1B, CHEK2, CDCA8, KIF11, HELLS, CDC6, DLGAP5, CDK1, TTK, KIFC1, KIF20A,
DNMT3B, AURKA, GTSE1, HOOK2, GINS2, MELK, MCM6, PRC1, STMN1, MAD2L1, EGR1, CEP55, MCM4, MCM3, CCNE1, NCAPG, DEPDC1B, KIF4A, HJURP, MCM5, CELSR1, CDC45, H2AX, TROAP, SOX4,
NUSAP1, CDCA2, E2F7, UBE2T, PBK, CHEK1, CCNF, SACK1D, KPNA2, CCNE2, NUF2, GINS1, TRIP13, ESPL1, TIMELESS, CDCA3, HMGB2, RAD51AP1, RAD54L, CHAF1A, E2F1, CENPE, CENPA, RCOR2, E2F8,
FEN1, SLC25A15, CENPM, PTP4A3, ANLN, NCAPH, MARCKSL1, KIF18B, CLSPN, TMPO, TACC3, PKMYT1, NEK2, KIF14, FZD9, HMGA2, KIF15, RACGAP1, NDC80, CCND1, FANCI, ECT2, BRCA1, BLM, FADS1,
SKP2, DSCC1, ATAD2, CKS2, PLK4, HMGA1, HMMR, TYMS, PSRC1, SPAG5, PHGDH, CDKN1A, NASP, DDIT4, CDKN3, CHAF1B, CDC7, WDHD1, GDF15, MYB, HMGB3, RAD51, SLC7A5, ZWINT, MYCN,
HHAT, OIP5, CCND2, CKAP2L, POLR1B, IQGAP3, SPC24, LMNB2, CDCA4, SKA3, FSCN1, MEX3A, MYC, TICRR, SGO1, PRIM1, DNMT3A, CDC25C, DPYSL2, SPC25, ID3, MDK, POLE2, KNTC1, FASN,
VASH2, ERCC6L, PSAT1, ATAD5, UNG, FBXO5, PTTG1, FOS, POLD1, ORC6, RECQL4, CDCA7L, SAPCD2, PIF1, FANCD2, SOX11, ARHGAP11A, NCAPG2, KNL1, ID1, GMNN, RFC3, ITM2C, SBK1, DUSP12,
TUBB2A, KIF20B, MND1, HES6, ATF3, FGFR1, MRPL36, VSIG2, DBN1, POLK, HOOK1, FZD2, CKS1B, SHCBP1, NCAPD2, DNA2, MSH6, CDK6, THBS1, RFC4, TXNIP, SLC2A1, SMC4, ETV4, SMIM29,
PKN1, PRR11, TUBB2B, DEPDC1, HASPIN, CENPK, PARP1, CENPN, RCC1, EFNB2, COL1A1, ESCO2, IGF2BP3, NEIL3, GJD3, CENPI, MRTFA, MFAP2, KIF22, NT5DC2, RMI2, RGMA, WDR62, IGF1R, DDR2,
BRCA2, BTG2, IGF2BP1, CENPU, CENPW, DPYSL3, CHD6, STIL, FGFR3, DNMT1, DUSP6, SALL2, TCF19, JUN, CIT, AIF1L, CHD7, WEE1, SDC1, KIF18A, AUTS2, IGFBP2, TCF7L1, CDK2, LEF1,
LRP8, NOTCH1, GATD3, TSC22D1, PIGU, FIGNL1, SGK1, INCENP, FZD7, XRCC2, SOAT2, SOCS2, SPDL1, CENPH, NES, LOXL2, CDKN2C, CENPV, CKB, CDC25B, PCNA, NETO2, POPDC1
